# PMC2573957__F1

Organism: Homo sapiens
Source: Harmonizome dataset PFOCR Pathway Figure Associations 2024
Set type: pathway
Association: protein-pathway associations extracted from figures in published literature
Measurement: association by literature curation

Association of Interacting Genes in the Toll-Like Receptor Signaling Pathway and the Antibody Response to Pertussis Vaccination (Pathway Figure Optical Character Recognition, )

Genes (13):
- CD14 (CD14 molecule)
- LBP (lipopolysaccharide binding protein)
- TOLLIP (toll interacting protein)
- IRF3 (interferon regulatory factor 3)
- IRAK4 (interleukin 1 receptor associated kinase 4)
- TLR4 (toll like receptor 4)
- MYD88 (MYD88 innate immune signal transduction adaptor)
- IRAK2 (interleukin 1 receptor associated kinase 2)
- TRAF6 (TNF receptor associated factor 6)
- IRAK3 (interleukin 1 receptor associated kinase 3)
- TNFRSF4 (TNF receptor superfamily member 4)
- TIRAP (TIR domain containing adaptor protein)
- TNFSF4 (TNF superfamily member 4)

Study: PMC2573957
Link: https://pfocr.wikipathways.org/figures/PMC2573957__F1.html
